Organism: Caenorhabditis elegans
Source: Alliance of Genome Resources curated wild-type expression

Genes expressed here (19):
- let-418 (Protein let-418): (L2 larva Ce, in situ reporter) PMID:22901814
- C29A12.1 (uncharacterized protein): (L1 larva Ce, in situ reporter) PMID:22901814
- egl-27 (Egg-laying defective protein 27;GATA-type domain-containing protein): (L3 larva Ce, in situ reporter) PMID:22901814
- K12H6.12 (C2H2-type domain-containing protein): (L2 larva Ce, in situ reporter) PMID:22901814
- sea-2 (Signal element on autosome protein 2): (L2 larva Ce, in situ reporter) PMID:22901814
- F16B12.6 (DUF7747 domain-containing protein): (L3 larva Ce, in situ reporter) PMID:22901814
- lin-15B (Protein lin-15B): (L1 larva Ce, in situ reporter) PMID:22901814
- nhr-11 (NR LBD domain-containing protein;Nuclear hormone receptor family member nhr-11): (adult Ce, in situ reporter) PMID:22901814
- nhr-28 (Nuclear hormone receptor family member nhr-28): (adult Ce, in situ reporter) PMID:22901814
- dpl-1 (Transcription factor dpl-1): (L1 larva Ce, in situ reporter) PMID:22901814; (L2 larva Ce, in situ reporter) PMID:22901814
- nhr-245 (Nuclear receptor domain-containing protein): (L2 larva Ce, in situ reporter) PMID:22901814
- mml-1 (BHLH domain-containing protein;Protein WBSCR14 homolog): (L2 larva Ce, in situ reporter) PMID:22901814
- ceh-38 (Homeobox protein ceh-38;One cut domain family member): (L2 larva Ce, in situ reporter) PMID:22901814
- aly-2 (Chromatin target of PRMT1 protein C-terminal domain-containing protein): (L3 larva Ce, in situ reporter) PMID:22901814
- W03F9.2 (C2H2-type domain-containing protein): (L1 larva Ce, in situ reporter) PMID:22901814
- hrpc-1 (RRM domain-containing protein): (L3 larva Ce, in situ reporter) PMID:22901814; (adult hermaphrodite Ce, in situ reporter) PMID:22901814
- mef-2 (MEF2 transcription factor homolog): (L1 larva Ce, in situ reporter) PMID:22901814; (L2 larva Ce, in situ reporter) PMID:22901814
- ham-1 (Stork-head box protein ham-1): (L1 larva Ce, in situ reporter) PMID:22901814
- atn-1 (Alpha-actinin, sarcomeric): (adult hermaphrodite Ce, in situ reporter) PMID:22901814

Further genes annotated to more specific terms (21):
pes-1 fozi-1 act-4 hlh-1 elt-6 pha-1 egl-18 egl-20 sem-2 let-381 lir-3 ten-1 hlh-8 efn-2 cwn-1 lin-12 pha-4 klp-7 unc-130 fkh-2 pal-1

Structure: body wall
exterior tube of two concentric tubes that make up the body, includes the epidermal cells and the attached neurons and muscles.
Identifier: WBbt:0005742
Parent terms: is a body region
Child terms with annotated genes: body wall muscle quadrant (22)
